TERGURIDE
Homo sapiens, Probes & Drugs

Targets (20):
- HRH1 (histamine receptor H1): biochemical pActivity 5.68; cellular pActivity 5.13
- HTR2C (5-hydroxytryptamine receptor 2C): antagonist; biochemical pActivity 7.3
- MEN1 (menin 1): biochemical pActivity 4.5
- DRD3 (dopamine receptor D3): partial agonist; biochemical pActivity 9.0
- HTR1A (5-hydroxytryptamine receptor 1A): partial agonist; biochemical pActivity 8.5; cellular pActivity 6.75
- DRD1 (dopamine receptor D1): biochemical pActivity 6.39; cellular pActivity 7.31
- DRD4 (dopamine receptor D4): antagonist; biochemical pActivity 8.1
- ADRA1A (adrenoceptor alpha 1A): antagonist; biochemical pActivity 8.5; cellular pActivity 5.96
- ADRA2B (adrenoceptor alpha 2B): antagonist; biochemical pActivity 9.4
- DRD2 (dopamine receptor D2): antagonist, partial agonist; biochemical pActivity 9.0
- HTR2B (5-hydroxytryptamine receptor 2B): antagonist; biochemical pActivity 8.2; cellular pActivity 6.24
- HTR1B (5-hydroxytryptamine receptor 1B): partial agonist; biochemical pActivity 6.6
- ADRA2A (adrenoceptor alpha 2A): antagonist; biochemical pActivity 9.5; cellular pActivity 7.75
- HTR2A (5-hydroxytryptamine receptor 2A): partial agonist; biochemical pActivity 8.3; cellular pActivity 6.32
- HRH2 (histamine receptor H2): cellular pActivity 4.82
- ADRB1 (adrenoceptor beta 1): biochemical pActivity 5.5
- HTR1D (5-hydroxytryptamine receptor 1D): partial agonist; biochemical pActivity 7.8
- ADRA2C (adrenoceptor alpha 2C): antagonist; biochemical pActivity 9.1
- KMT2A (lysine methyltransferase 2A): biochemical pActivity 4.5
- KCNH2 (potassium voltage-gated channel subfamily H member 2): biochemical pActivity 4.75
